Compound: PD229917
Species: Homo sapiens
Database: Probes & Drugs

Targets (4):
- ALDH1A1 (aldehyde dehydrogenase 1 family member A1): biochemical pActivity 4.5
- HTT (huntingtin): biochemical pActivity 4.95
- KDM4E (lysine demethylase 4E): biochemical pActivity 4.95
- LMNA (lamin A/C): biochemical pActivity 7.3
